# tRNA dihydrouridine synthesis

Organism: Drosophila melanogaster
Source: Gene Ontology annotations
Aspect: biological process
Evidence codes: IBA biological aspect of ancestor; IEA electronic annotation

The process whereby a uridine in a transfer RNA is converted to dihydrouridine.

Genes annotated directly (4):
- Dus3 (Dihydrouridine synthase 3): involved in, IEA
- Dus2 (Dihydrouridine synthase 2): involved in, IBA; IEA
- Dus1 (Dihydrouridine synthase 1): involved in, IEA
- Dus4 (Dihydrouridine synthase 4): involved in, IEA

Identifier: GO:0002943
Parent terms: is a tRNA modification
